Gene list: cdc45
Organism: Homo sapiens
Source: Harmonizome dataset GeneRIF Biological Term Annotations
Set type: biological term
Association: gene-biological term associations from literature-supported statements describing functions of genes
Measurement: association by literature curation

Genes (12):
- CDC25A (cell division cycle 25A)
- CDC45 (cell division cycle 45)
- CDC7 (cell division cycle 7)
- CDK2 (cyclin dependent kinase 2)
- CHEK1 (checkpoint kinase 1)
- DTD1 (D-aminoacyl-tRNA deacylase 1)
- MCM10 (minichromosome maintenance 10 replication initiation factor)
- MCM2 (minichromosome maintenance complex component 2)
- MCM4 (minichromosome maintenance complex component 4)
- MCM7 (minichromosome maintenance complex component 7)
- TICRR (TOPBP1 interacting checkpoint and replication regulator)
- TOPBP1 (DNA topoisomerase II binding protein 1)
